Organism: Rattus norvegicus
Source: Alliance of Genome Resources disease annotations
Evidence codes: IEA electronic annotation

Associated genes (1):
- Asl (argininosuccinate lyase): marker via orthology, IEA based on ASL (Hsa) | implicated via orthology, IEA based on ASL (Hsa), Argl (Dme), Asl (Mmu)

Disease: argininosuccinic aciduria
An amino acid metabolic disorder that involves the accumulation of argininosuccinic acid (ASA) in the blood and urine.
Identifier: DOID:14755
Synonyms: arginino succinase deficiencies; Argininosuccinase Deficiency; arginino succinase deficiency; Argininosuccinate Acidemia; Argininosuccinate Acidemias; Argininosuccinate Lyase Deficiencies
Parent terms: is a urea cycle disorder
